microRNA set: H1FX
Species: Homo sapiens
Database: miEAA, NPInter mature

microRNAs (13):
- hsa-miR-1275
- hsa-miR-1291
- hsa-miR-149-3p
- hsa-miR-2113
- hsa-miR-221-3p
- hsa-miR-222-3p
- hsa-miR-3065-3p
- hsa-miR-3132
- hsa-miR-3153
- hsa-miR-4315
- hsa-miR-488-3p
- hsa-miR-548m
- hsa-miR-548o-3p
